# NFKB UP OCILY3 ONLY

Organism: Homo sapiens
Source: SignatureDB (Staudt laboratory)

Genes (10):
- AHR
- CXCL13
- GPR183
- IL12B
- IL6
- IRF1
- JUNB
- LITAF
- SOCS2
- ZFP36L1
